# EWSR1

Organism: Homo sapiens
Source: miEAA, miRTarBase mature

microRNAs (12):
hsa-miR-149-5p, hsa-miR-320a-3p, hsa-miR-615-3p, hsa-let-7a-5p, hsa-miR-877-3p, hsa-miR-362-5p, hsa-let-7c-5p, hsa-miR-328-3p, hsa-miR-23b-3p, hsa-miR-196a-5p, hsa-miR-100-5p, hsa-miR-423-3p
